Organism: Mus musculus
Source: PathWhiz, Enrichment Map gene sets
Note: members projected from human orthologs

Genes (26):
Aco1, Aco2, Cs, Dhtkd1, Dlat, Dld, Dlst, Egln2, Egln3, Fh1, Idh1, Idh2, Idh3a, Idh3b, Idh3g, Mpc1, Pcx, Pdha1, Pdhb, Sdha, Sdhb, Sdhc, Sdhd, Slc25a10, Suclg1,
Suclg2

Pathway: The Oncogenic Action of Succinate
Identifier: PW002360
